Organism: Nakaseomyces glabratus CBS 138
Source: Gene Ontology annotations
Aspect: molecular function
Evidence codes: IEA electronic annotation

Genes annotated directly (1):
- CAGL0K10010g: enables, IEA

GO term: rRNA (adenine-N1-)-methyltransferase activity
Catalysis of the reaction: S-adenosyl-L-methionine + adenine(645) in 25S rRNA = S-adenosyl-L-homocysteine + N(1)-methyladenine(645) in 25S rRNA.
Identifier: GO:0106142
Parent terms: is a rRNA (adenine) methyltransferase activity
